Gene list: p2y1
Organism: Homo sapiens
Source: Harmonizome dataset GeneRIF Biological Term Annotations
Set type: biological term
Association: gene-biological term associations from literature-supported statements describing functions of genes
Measurement: association by literature curation

Genes (19):
- ADORA1 (adenosine A1 receptor)
- ADORA2A (adenosine A2a receptor)
- COL18A1 (collagen type XVIII alpha 1 chain)
- F2R (coagulation factor II thrombin receptor)
- F2RL3 (F2R like thrombin or trypsin receptor 3)
- HSP90AA1 (heat shock protein 90 alpha family class A member 1)
- P2RX1 (purinergic receptor P2X 1)
- P2RX5 (purinergic receptor P2X 5)
- P2RX7 (purinergic receptor P2X 7)
- P2RY1 (purinergic receptor P2Y1)
- P2RY11 (purinergic receptor P2Y11)
- P2RY12 (purinergic receptor P2Y12)
- P2RY2 (purinergic receptor P2Y2)
- P2RY4 (pyrimidinergic receptor P2Y4)
- P2RY6 (pyrimidinergic receptor P2Y6)
- PANX1 (pannexin 1)
- PIK3CB (phosphatidylinositol-4,5-bisphosphate 3-kinase catalytic subunit beta)
- SNX1 (sorting nexin 1)
- VEGFA (vascular endothelial growth factor A)
